# alphav-beta3 integrin-IGF-1-IGF1R complex

Organism: Mus musculus
Source: Gene Ontology annotations
Aspect: cellular component
Evidence codes: IEA electronic annotation; ISO sequence orthology; ISS sequence or structural similarity

A protein complex that consists of an alphav-beta3 integrin complex bound to insulin-like growth factor-1 (IGF-1) and type I insulin-like growth factor receptor (IGF1R). IGF1R is a heterotetramer that consists of two alpha-subunits and two beta-subunits.

Genes annotated directly (4):
- Igf1 (insulin-like growth factor 1): part of, ISS; IEA; ISO
- Igf1r (insulin-like growth factor I receptor): part of, ISO
- Itgb3 (integrin beta 3): part of, IEA; ISO
- Itgav (integrin alpha V): part of, IEA; ISO

Identifier: GO:0035867
Parent terms: is a plasma membrane protein complex
